GO term: negative regulation of dendritic spine maintenance
Species: Mus musculus
Database: Gene Ontology annotations
Description: Any process that stops, prevents or reduces the frequency, rate or extent of dendritic spine maintenance.
Identifier: GO:1902951
Synonyms: down regulation of dendritic spine maintenance; down-regulation of dendritic spine maintenance; downregulation of dendritic spine maintenance
Parent terms: is a negative regulation of cell projection organization; is a regulation of dendritic spine maintenance
Regulates: negatively regulates dendritic spine maintenance
Aspect: biological process
Evidence codes: IEA electronic annotation; IGI genetic interaction; ISO sequence orthology; NAS non-traceable author statement; TAS traceable author statement

Genes annotated directly (7):
- Cfl1 (cofilin 1, non-muscle): involved in, ISO; IEA
- Grin3a (glutamate receptor ionotropic, NMDA3A): involved in, ISO; IEA
- Grin2b (glutamate receptor, ionotropic, NMDA2B (epsilon 2)): involved in, IGI with Prnp, Fyn (occurs in cerebral cortex neuron; part of response to amyloid-beta) PMID:22820466
- Apoe (apolipoprotein E): acts upstream of or within, ISO
- Prnp (prion protein): involved in, IGI with Fyn, Grin2b (occurs in cerebral cortex neuron; part of cellular response to amyloid-beta) PMID:22820466; IGI with ComplexPortal:CPX-1134 (occurs in hippocampal neuron) PMID:24012003
- App (amyloid beta precursor protein): involved in, ISO
- Fyn (Fyn proto-oncogene, Src family tyrosine kinase): involved in, IGI with Prnp, Grin2b (occurs in cerebral cortex neuron; part of response to amyloid-beta) PMID:22820466

Complexes and other annotated entities (3):
- Amyloid-beta protein 40/42 oligomeric complex: involved in, NAS PMID:22820466
- Amyloid-beta protein 40 oligomeric complex: involved in, NAS PMID:22820466
- Amyloid-beta protein 42 oligomeric complex: involved in, TAS PMID:19242475; NAS PMID:22820466
